# Takotsubo Cardiomyopathy

Organism: Rattus norvegicus
Source: Rat Genome Database disease ontology annotations
Evidence codes: IEP expression pattern

A transient left ventricular apical dysfunction or ballooning accompanied by electrocardiographic (ECG) T wave inversions. This abnormality is associated with high levels of CATECHOLAMINES, either administered or endogenously secreted from a tumor or during extreme stress.

Genes annotated directly (1):
- Ppargc1a (PPARG coactivator 1 alpha): IEP PMID:23271280

Identifier: DOID:9002399
Synonyms: Apical Ballooning Syndrome; Broken Heart Syndrome; Left Ventricular Apical Ballooning Syndrome; Stress Cardiomyopathy; Tako tsubo Cardiomyopathy; Tako-tsubo Syndrome
Parent terms: is a left ventricular failure
